Organism: Homo sapiens
Source: ChEA3 tissue library, urinary
Content: genes co-expressed with the factor in samples of this tissue

Co-expressed genes (300):
PLAC1, OBI1, KCNQ2, LTV1, BRMS1L, PAX3, NOP14, RIOK1, HSPA14, CCDC140, DPYSL5, UTP14A, PARP1, NVL, MORF4L2, NEUROG2, C18ORF21, CDC25A, GMNN, NEFL, RP11-345F18.1, KATNA1, RANBP1, ZNF689, SSRP1,
POU4F1, RBBP7, FOXD3, PA2G4, ABT1, USP10, YTHDF2, PRMT5, MCRIP2P1, NHLH1, COPS3, TTC4, TMSB15B, RPA2, FAF2, GLO1, HOXD13, VGLL2, BMS1, PRDX4, IL17B, RAMAC, TBCE, PITX3, RFC5,
SNRPC, HEY1, DHFR, CDC5L, KCNB2, H2AZ1, DRG1, PRAC2, RCC1, NT5C3B, GBX1, SCML2, DNAJC8, FHL1, TIPIN, SIX1, PCGF6, RRM1, NCAPD3, CTPS1, MYOD1, WDR77, RFC2, RPS2, PCMT1,
RPS10, NKX2-5, ENHO, C1QBP, COIL, EXO1, PPP1R17, CHRNA3, PRC1, FEN1, MPP2, ELOVL4, HNRNPC, NOL10, NIFK, AGK, TAF5, MCM6, SF3A3, PSMA4, GATA4, MCM2, TXLNG, MCM10, NOLC1,
LBX1, FBXO5, TFAM, SSBP1, CKAP2, EIF3I, CDC45, FAM216A, MRM2, LHX2, RP11-423H2.1, AASDHPPT, NUP133, SMC3, WNT10B, SUPT16H, PRPH, MTHFD1, NKRF, SERBP1, SPINK2, BARHL2, NUP205, GNL2, USP1,
TMEM31, NHP2, PPP1R8, NEUROG1, NCAPH, CDC123, GTPBP4, DKC1, SNRPA1, USP39, GPATCH4, BCCIP, CCT4, LIN9, DDX20, SLC6A15, WASF1, CENPU, CCT3, LHX8, HDAC3, GAP43, BRCC3, HSF2, SPRTN,
PINX1, LBR, RNF40, CKB, NME1, RBM8A, GINS2, SSB, PRDM12, SNRNP40, RAE1, ADSL, CCDC43, MED6, MRPL37, TGDS, CDC7, XRCC6, RP11-404O13.4, PRPF4, CDC23, WDR3, VAX2, TRMT10C, HNRNPR,
SLAIN1, CENPV, DTL, POLR1E, ABCF2, DLX1, ZWINT, LRCH2, MAD2L1, RPL5, ILF2, CCT7, TCP1, VPS33A, TARS2, RPF2, POLE3, ZCCHC12, TCF24, RAC3, BORA, SUMO2, PITX2, DEPDC1, IK,
MTNAP1, ELOVL2, POLR2B, HAND1, C17orf58, TIMM8A, CILP2, RNF8, DIS3, NCAPG, BIRC5, TARS1, RAB9B, CDX2, SAAL1, ZCCHC17, CHAF1A, RADX, CDC6, CRYGD, PAICS, SNRPD3, RNF138, RNASEH2A, MZT1,
MPI, RSL1D1, SMOC1, POLA2, PGBD1, EFTUD2, TCOF1, RTN1, SMARCA5, MRTO4, KDM4D, EN2, LAS1L, ATOH1, ART5, DCTPP1, INTS14, ESS2, CFAP20, AMOT, PPA1, HBS1L, PPM1G, TSR1, CIAO1,
ITPRIPL1, RRP7A, RPF1, YARS1, HDAC2, CHD1L, CSTF2, POP7, SLIT2, NABP2, SMIM10, RACK1, RPP38, FKBP3, STMN2, PDCD2, DEAF1, TXNL4A, NPAS1, PDXP, POLR2F, MCMBP, RAN, INTS7, CHRNB3,
RPL26L1, CHRFAM7A, HEY2, NKX3-2, HPRT1, HIRIP3, PRL, RPRD1A, TIMM23, METAP2, BLM, VTA1, MIS12, SPECC1L, DCT, YAE1, FMC1-LUC7L2, GFRA3, IARS1, KIF11, C5orf34, STIP1, FZD9, MDC1, PPIL1

Transcription factor: ISL1 (ISL LIM homeobox 1)
